Gene list: BL5883 (CIZ1)
Species: Homo sapiens
Database: Harmonizome dataset NURSA Protein Complexes
Set type: protein complex
Association: protein-protein complex associations by identification of protein in complex recovered using IP-MS
Measurement: protein complex by immuno-precipitation followed by mass spectrometry

Genes (345):
ABL1, ACTB, ACTC1, ACTL6A, ACTR8, AHNAK, ALYREF, ANAPC1, ANAPC2, ANAPC7, ANLN, ANXA2, AP3S1, API5, ARF1, ARFGAP3, ARHGEF2, ARID2, BRD9, C12orf57, C4B, CARMIL3, CBX8, CCAR1, CCAR2,
CCT2, CCT4, CCT6A, CCT7, CDC16, CDC23, CDC27, CDK12, CDK9, CEP170, CHD4, CHD8, CHMP2A, CHTOP, CIZ1, CKAP5, CLASP1, CLASP2, CNOT1, CNOT10, CNOT12, CNOT3, CNOT7, CNOT9, COPZ1,
CPSF6, CRTC3, CSTA, CTNND1, CTTN, DCD, DDX17, DDX19A, DDX39A, DDX3X, DDX3Y, DDX46, DDX5, DDX52, DIAPH1, DIAPH3, DIDO1, DMAP1, DNAJB5, DNHD1, DNM2, DSG1, DSP, DYNLL2, ECT2,
EEF1A1, EEF1A2, EEF1G, EFTUD2, EIF3F, EIF4A1, EIF4A2, EIF4A3, ELOA, ELOB, ELOC, EP400, EPB41L2, EPCAM, EPRS1, ETNPPL, ETS2, EWSR1, FBXO28, FIP1L1, FLYWCH2, FOXC1, FUS, GAPDH, GAPVD1,
GCN1, GIGYF2, GRB10, GTF2I, GTF2IRD1, GTF3C2, GTSE1, H2AC8, H2BC10, HCFC1, HDAC1, HDAC2, HIRA, HLTF, HNRNPA1, HNRNPA2B1, HNRNPA3, HNRNPAB, HNRNPC, HNRNPF, HNRNPH1, HNRNPH2, HNRNPK, HNRNPM, HNRNPR,
HNRNPU, HNRNPUL2, HRNR, HSP90AA1, HSP90AB1, HSP90B1, HSPA1B, HSPA1L, HSPA5, HSPA6, HSPA8, HSPA9, HSPB1, HSPD1, IARS1, ILF2, ITSN1, KDM1A, KHDRBS1, KIF22, KIF23, KIFC1, KLF5, KPNA2, KPNB1,
LDLRAP1, LMNA, LRRIQ3, MAD1L1, MAD2L1, MAGED2, MAP7D3, MATR3, MDC1, MED23, MIDEAS, MKI67, MRE11, MRGBP, MSH6, MTA2, MVP, MYBBP1A, NANS, NAT10, NCOR1, NDRG1, NEBL, NFATC2IP, NFRKB,
NHP2, NIBAN2, NOLC1, NONO, NOP58, NPM1, NUMA1, NUP107, NUP153, NUP214, NUP58, PABPC1, PARP1, PATL1, PCBP1, PCBP2, PCMT1, PELP1, PFKP, PHF21A, PHF3, PHF8, PIBF1, PKP3, PNO1,
POLDIP3, POLR1A, POLR1G, POLR2H, PPP1R10, PRCC, PRKDC, PRMT1, PRPF4, PRPF40A, PSMD5, PTBP1, PUF60, PUM1, PYCR1, QKI, QSER1, RAB1A, RAB1B, RACGAP1, RAVER1, RBM10, RBM14, RBM15, RBM25,
RBM39, RBM4, RBMXL1, RCOR1, RFC1, RFC2, RFC3, RFC4, RFC5, RFX5, RIF1, RPL11, RPL12, RPL18, RPL5, RPL8, RPL9, RPLP1, RPLP2, RPRD2, RPS27A, RPS3, RPS4X, RPS8, RREB1,
RRM2, RRP1B, RUVBL1, RUVBL2, RXRB, S100A9, SAFB, SAFB2, SCAF11, SCAF4, SCAF8, SCRIB, SCYL2, SEC16A, SEPTIN10, SEPTIN2, SEPTIN6, SEPTIN7, SEPTIN8, SEPTIN9, SERPING1, SF3B1, SF3B2, SH3BGR, SKP1,
SLX9, SMARCA4, SMARCA5, SMARCC2, SMC1A, SMC3, SNRNP200, SNRPA, SNRPD1, SNRPD2, SNRPD3, SNRPE, SP1, SPAG5, SPATS2L, SPEN, SPTAN1, SRGAP3, SRP14, SUGP2, SUPT6H, SYDE1, SYMPK, TAF10, TAF15,
TAF4, TAF4B, TAF5, TAF6, TAF9, TANC1, TARDBP, TBL1XR1, TCOF1, TENT2, TMPO, TOP1, TOP2A, TOP2B, TPR, TPX2, TRIM28, TRIP13, TTK, TUBA1B, TUBA3E, TUBA4A, TUBAL3, TUBB, TUBB3,
TUBB4B, TUBB6, U2AF1, U2AF2, UBAP2L, UBN2, UBR5, UTP14C, VIM, VPS72, WDR5, WDR82, WEE1, WIZ, XPO1, XRCC6, YEATS2, ZBTB21, ZMYM1, ZNF148
